# beta selection

Organism: Mus musculus
Source: Gene Ontology annotations
Aspect: biological process
Evidence codes: IEA electronic annotation; IGI genetic interaction; IMP mutant phenotype

The process in which successful recombination of a T cell receptor beta chain into a translatable protein coding sequence leads to rescue from apoptosis and subsequent proliferation of an immature T cell.

Genes annotated directly (3):
- Syk (spleen tyrosine kinase): acts upstream of or within, IGI with Zap70 PMID:9275205 | involved in, IEA
- Zap70 (zeta-chain (TCR) associated protein kinase): acts upstream of or within, IGI with Syk PMID:9275205 | involved in, IEA
- Rhoa (ras homolog family member A): involved in, IMP PMID:25398325

Identifier: GO:0043366
Parent terms: is a T cell selection; part of alpha-beta T cell differentiation
